Organism: Homo sapiens
Source: Human Phenotype Ontology gene annotations

Genes with this phenotype in their diseases (16):
- ABCA12 (ATP binding cassette subfamily A member 12): Lamellar ichthyosis (ORPHA:313, occasional)
- ALOX12B (arachidonate 12-lipoxygenase, 12R type): Lamellar ichthyosis (ORPHA:313, occasional)
- ALOXE3 (arachidonate epidermal lipoxygenase 3): Lamellar ichthyosis (ORPHA:313, occasional)
- ASPRV1 (aspartic peptidase retroviral like 1): Lamellar ichthyosis (ORPHA:313, occasional)
- CYP4F22 (cytochrome P450 family 4 subfamily F member 22): Lamellar ichthyosis (ORPHA:313, occasional)
- GATA1 (GATA binding protein 1): Congenital erythropoietic porphyria (ORPHA:79277, occasional)
- LIPN (lipase family member N): Lamellar ichthyosis (ORPHA:313, occasional)
- LMNA (lamin A/C): Hutchinson-Gilford progeria syndrome (ORPHA:740, occasional)
- NIPAL4 (NIPA like domain containing 4): Lamellar ichthyosis (ORPHA:313, occasional)
- RNU4ATAC (RNA, U4atac small nuclear): Microcephalic osteodysplastic primordial dwarfism types I and III (ORPHA:2636, very frequent)
- SDR9C7 (short chain dehydrogenase/reductase family 9C member 7): Lamellar ichthyosis (ORPHA:313, occasional)
- SULT2B1 (sulfotransferase family 2B member 1): Lamellar ichthyosis (ORPHA:313, occasional)
- TGM1 (transglutaminase 1): Lamellar ichthyosis (ORPHA:313, occasional)
- UROD (uroporphyrinogen decarboxylase): Hepatoerythropoietic porphyria (ORPHA:95159, occasional)
- UROS (uroporphyrinogen III synthase): congenital erythropoietic porphyria (OMIM:263700); Congenital erythropoietic porphyria (ORPHA:79277, occasional)
- ZMPSTE24 (zinc metallopeptidase STE24): Hutchinson-Gilford progeria syndrome (ORPHA:740, occasional)

Phenotype: Loss of eyelashes
This term refers to the loss of eyelashes that were previously present.
Identifier: HP:0011457
Synonyms: Ciliary Madarosis; Eyelashes fell out; Milphosis; Missing eyelashes
Parent terms: is a Abnormal eyelash morphology
